Relations of Homo sapiens ZNF585B in MSigDB transcription factor motif sets, through Pathway Commons

ZNF585B has its expression controlled by ELK1; ETS1; GABPA; GABPB1; GABPB2.